Gene set: MDA-MB-157
Species: Homo sapiens
Database: Harmonizome dataset GDSC Cell Line Gene Expression Profiles
Description: disease: carcinoma (mammary gland primary) (Cell Line Ontology, CLO_0007632)
Set type: cell line
Association: gene-cell line associations by differential expression of gene across cell lines
Measurement: gene expression by microarray

High expression (148):
- UQCRFS1 (ubiquinol-cytochrome c reductase, Rieske iron-sulfur polypeptide 1)
- HARS2 (histidyl-tRNA synthetase 2, mitochondrial)
- ATP5F1C (ATP synthase F1 subunit gamma)
- NDUFA2 (NADH:ubiquinone oxidoreductase subunit A2)
- RPL26L1 (ribosomal protein L26 like 1)
- ISOC2 (isochorismatase domain containing 2)
- PLA2G5 (phospholipase A2 group V)
- SAP30L (SAP30 like)
- FBXL7 (F-box and leucine rich repeat protein 7)
- COL5A3 (collagen type V alpha 3 chain)
- GPKOW (G-patch domain and KOW motifs)
- EMC3 (ER membrane protein complex subunit 3)
- PDGFRB (platelet derived growth factor receptor beta)
- POP4 (POP4 ribonuclease P/MRP subunit)
- SOD1 (superoxide dismutase 1)
- ZSCAN31 (zinc finger and SCAN domain containing 31)
- NDUFA1 (NADH:ubiquinone oxidoreductase subunit A1)
- COQ6 (coenzyme Q6, monooxygenase)
- PFDN1 (prefoldin subunit 1)
- ENY2 (ENY2 transcription and export complex 2 subunit)
- SEC61B (SEC61 translocon subunit beta)
- EXOC7 (exocyst complex component 7)
- IL11 (interleukin 11)
- OLFML2B (olfactomedin like 2B)
- GHR (growth hormone receptor)
- ECPAS (Ecm29 proteasome adaptor and scaffold)
- MAGEC2 (MAGE family member C2)
- ATP5PD (ATP synthase peripheral stalk subunit d)
- NGF (nerve growth factor)
- COX7B (cytochrome c oxidase subunit 7B)
- AMZ2 (archaelysin family metallopeptidase 2)
- ADAMTS2 (ADAM metallopeptidase with thrombospondin type 1 motif 2)
- GUCY1A2 (guanylate cyclase 1 soluble subunit alpha 2)
- COL3A1 (collagen type III alpha 1 chain)
- MRPL58 (mitochondrial ribosomal protein L58)
- TFPT (TCF3 fusion partner)
- GSTZ1 (glutathione S-transferase zeta 1)
- VAMP7 (vesicle associated membrane protein 7)
- MTCP1 (mature T cell proliferation 1)
- ACOT9 (acyl-CoA thioesterase 9)
- DNASE1L1 (deoxyribonuclease 1 like 1)
- CPQ (carboxypeptidase Q)
- RAB2A (RAB2A, member RAS oncogene family)
- ACTR2 (actin related protein 2)
- COL4A1 (collagen type IV alpha 1 chain)
- SEC13 (SEC13 homolog, nuclear pore and COPII component)
- TDRD12 (tudor domain containing 12)
- ZNF20 (zinc finger protein 20)
- MDH1 (malate dehydrogenase 1)
- ATP5PO (ATP synthase peripheral stalk subunit OSCP)
- NOTCH3 (notch receptor 3)
- PHYH (phytanoyl-CoA 2-hydroxylase)
- ENTPD2 (ectonucleoside triphosphate diphosphohydrolase 2)
- HCCS (holocytochrome c synthase)
- VBP1 (VHL binding protein 1)
- PPEF1 (protein phosphatase with EF-hand domain 1)
- SDC2 (syndecan 2)
- GUCY1A1 (guanylate cyclase 1 soluble subunit alpha 1)
- AFP (alpha fetoprotein)
- FBLN2 (fibulin 2)
- CUL4B (cullin 4B)
- SEC61A2 (SEC61 translocon subunit alpha 2)
- DZIP1 (DAZ interacting zinc finger protein 1)
- PITRM1 (pitrilysin metallopeptidase 1)
- HSF2BP (heat shock transcription factor 2 binding protein)
- ATP5PF (ATP synthase peripheral stalk subunit F6)
- RNF14 (ring finger protein 14)
- ZNF354A (zinc finger protein 354A)
- LAPTM4A (lysosomal protein transmembrane 4 alpha)
- COQ2 (coenzyme Q2, polyprenyltransferase)
- EIF3K (eukaryotic translation initiation factor 3 subunit K)
- GDI2 (GDP dissociation inhibitor 2)
- NR2E1 (nuclear receptor subfamily 2 group E member 1)
- SLITRK5 (SLIT and NTRK like family member 5)
- DIP2C (DIP2 acetate--CoA ligase C (putative))
- CNIH4 (cornichon family member 4)
- RSU1 (Ras suppressor protein 1)
- PCDHB12 (protocadherin beta 12)
- NUP85 (nucleoporin 85)
- IL17B (interleukin 17B)
- GUCY1B1 (guanylate cyclase 1 soluble subunit beta 1)
- ADGRE1 (adhesion G protein-coupled receptor E1)
- PLA2G2A (phospholipase A2 group IIA)
- PHKA2 (phosphorylase kinase regulatory subunit alpha 2)
- ADGRA2 (adhesion G protein-coupled receptor A2)
- DDAH2 (DDAH family member 2, ADMA-independent)
- ERP44 (endoplasmic reticulum protein 44)
- DMD (dystrophin)
- SNAI1 (snail family transcriptional repressor 1)
- PRAF2 (PRA1 domain family member 2)
- KRABD4 (KRAB domain containing 4)
- CCT4 (chaperonin containing TCP1 subunit 4)
- NDUFA6 (NADH:ubiquinone oxidoreductase subunit A6)
- COL14A1 (collagen type XIV alpha 1 chain)
- NDUFV2 (NADH:ubiquinone oxidoreductase core subunit V2)
- ADRA2C (adrenoceptor alpha 2C)
- PSMB6 (proteasome 20S subunit beta 6)
- PNMA1 (PNMA family member 1)
- POM121L9P (POM121 transmembrane nucleoporin like 9, pseudogene)
- PDLIM7 (PDZ and LIM domain 7)
- SNAI2 (snail family transcriptional repressor 2)
- SMPX (small muscle protein X-linked)
- MED14 (mediator complex subunit 14)
- MRPL22 (mitochondrial ribosomal protein L22)
- SPAG7 (sperm associated antigen 7)
- TBCB (tubulin folding cofactor B)
- HPD (4-hydroxyphenylpyruvate dioxygenase)
- LTBP2 (latent transforming growth factor beta binding protein 2)
- PTRH2 (peptidyl-tRNA hydrolase 2)
- MUC7 (mucin 7, secreted)
- ECHDC3 (enoyl-CoA hydratase domain containing 3)
- LAMA2 (laminin subunit alpha 2)
- PRDX4 (peroxiredoxin 4)
- SPDL1 (spindle apparatus coiled-coil protein 1)
- PSMC1 (proteasome 26S subunit, ATPase 1)
- STAMBP (STAM binding protein)
- CHCHD2 (coiled-coil-helix-coiled-coil-helix domain containing 2)
- PDCD5 (programmed cell death 5)
- CRLF1 (cytokine receptor like factor 1)
- ADORA2B (adenosine A2b receptor)
- IK (IK cytokine)
- PWP2 (PWP2 small subunit processome component)
- PDHA1 (pyruvate dehydrogenase E1 subunit alpha 1)
- GGT5 (gamma-glutamyltransferase 5)
- FAF2 (Fas associated factor family member 2)
- COL8A2 (collagen type VIII alpha 2 chain)
- MIA3 (MIA SH3 domain ER export factor 3)
- MRTFB (myocardin related transcription factor B)
- SLC6A7 (solute carrier family 6 member 7)
- FTSJ1 (FtsJ RNA 2'-O-methyltransferase 1)
- PSMD12 (proteasome 26S subunit, non-ATPase 12)
- HCG26 (HLA complex group 26)
- AIMP2 (aminoacyl tRNA synthetase complex interacting multifunctional protein 2)
- EIF4A3 (eukaryotic translation initiation factor 4A3)
- SEPTIN4 (septin 4)
- OXCT1 (3-oxoacid CoA-transferase 1)
- PTPN1 (protein tyrosine phosphatase non-receptor type 1)
- APOO (apolipoprotein O)
- UGGT2 (UDP-glucose glycoprotein glucosyltransferase 2)
- SIM1 (SIM bHLH transcription factor 1)
- ACYP2 (acylphosphatase 2)
- FH (fumarate hydratase)
- SUMO3 (small ubiquitin like modifier 3)
- ABI3BP (ABI family member 3 binding protein)
- SPANXC (SPANX family member C)
- NPTX2 (neuronal pentraxin 2)
- ATP5F1E (ATP synthase F1 subunit epsilon)
- SSTR2 (somatostatin receptor 2)

Low expression (211):
DMXL1, ANP32A, RAB14, TENT4A, B2M, ZNF45, MED16, TAF9B, BLZF1, ZMYM2, ZNF276, CHMP6, NEDD4L, MARCHF7, TFR2, RNF20, STAG1, SLC19A2, CD302, ATF6, ZNF587, NCK1, SP2, SPG11, MYH9,
ERF, BAX, CNOT1, CNDP2, HNRNPUL2, SLC7A6, ZNF589, MBNL3, ZMYM5, RAD54L2, APH1A, TRAPPC8, ARHGAP45, N4BP2L2, FOLR1, PEX26, RNF4, PRRC2C, NME7, POLR2E, LEMD3, AFDN, SACM1L, PSPC1, QTRT1,
STRN4, SFTPB, BIN3, SLC11A2, MYL1, FDFT1, TIMM50, LONP2, LAX1, GSE1, TNKS2, NCKIPSD, KMO, CNTRL, PHKB, KBTBD2, FPGS, CLEC3B, APPL1, CCDC6, RPL10A, SETD2, ERLIN1, L2HGDH, PNKP,
MDM2, NUP58, PRSS50, USP10, CTNNA1, SIKE1, RYBP, CAMK2B, CADM4, EZH1, NIPAL2, TBR1, B3GALT4, ZCCHC8, CTNNA2, UBE2M, CMA1, UTS2, SLC5A1, HIRA, ADCY10, PIH1D1, NECTIN1, VPS33B, SH3GL2,
RGS16, SLC25A36, ANKRD11, MRPL57, BCAT2, ARHGAP35, FBL, PIP5K1A, RETN, RPL23AP7, PVT1, MAPK8, AGO4, MRPL11, LRBA, VPS35, BHMT, C5AR2, ADIPOR2, CTCF, SNRNP70, PRKCI, CLEC4A, CERT1, ZNF148,
RNASEH2B, RPA4, PLEKHH3, YEATS4, MLLT3, GAB2, IVL, ATMIN, HMBOX1, H3C12, BMP6, RBL2, GRIA3, DDX11, OAZ3, RAPGEF3, CMAS, SYNPO2, PEX5, HOXD9, WDR82, PPP3R1, ETNPPL, YBX2, SYNPO2L,
BCKDHA, ZCCHC2, LILRP2, PRPF38B, SIDT1, PRRG4, ERCC1, PLS1, DYRK1B, ALPK1, SSX2IP, FUT2, SETD1A, SINHCAF, HLA-DMB, ARL5A, TSPAN12, NAA40, WBP4, NARS1, TASP1, PRMT1, ZIC3, TCL6, NAA16,
TNFRSF11A, PDS5B, NEFL, TMEM9B, TTLL4, MRPS31, MMP25, CNGA1, TRPV6, TM7SF3, POLR1D, MYCNOS, VRK3, SCD, UBQLN3, CPVL, MSRA, AOC3, CHD1, PLXNB2, GNAT3, ATXN7, ATF4, VPS13A, PPP6R2,
GABRR1, CBLL1, TFAM, MTHFD2L, TREM1, TRIM28, HNRNPUL1, TAS2R1, SETD1B, KRT3, CRKL
